Organism: Schizosaccharomyces pombe
Source: PomBase single-locus phenotype annotations

Genes whose perturbation gives this phenotype (171):
- abo2: abo2delta (deletion, microscopy) PMID:28410370
- acp2: acp2delta (deletion, microscopy) PMID:28410370
- agn1: agn1delta (deletion, microscopy) PMID:28410370
- ago1: ago1delta (deletion, microscopy) PMID:28410370
- aip1 (actin cortical patch component Aip1): aip1delta (deletion, microscopy) PMID:28410370
- alp16: alp16delta (deletion, microscopy) PMID:28410370
- amt2: amt2delta (deletion, microscopy) PMID:28410370
- ani2: ani2delta (deletion, microscopy) PMID:28410370
- ape4: ape4delta (deletion, microscopy) PMID:28410370
- arp8: arp8delta (deletion, microscopy) PMID:28410370
- ash2: ash2delta (deletion, microscopy) PMID:28410370
- atg22: atg22delta (deletion, microscopy) PMID:28410370
- atp10: atp10delta (deletion, microscopy) PMID:28410370
- cbf11: cbf11delta (deletion, microscopy) PMID:28410370
- cbp8: cbp8delta (deletion, microscopy) PMID:28410370
- cch1: cch1delta (deletion, microscopy) PMID:28410370
- cfh2: cfh2delta (deletion, microscopy) PMID:28410370
- cid11: cid11delta (deletion, microscopy) PMID:28410370
- cis4: cis4delta (deletion, microscopy) PMID:28410370
- cmb1 (cytosine-mismatch-binding protein 1): cmb1delta (deletion, microscopy) PMID:28410370
- cmk2: cmk2delta (deletion, microscopy) PMID:28410370
- cnt5: cnt5delta (deletion, microscopy) PMID:28410370
- coq5: coq5delta (deletion, microscopy) PMID:28410370
- csn5: csn5delta (deletion, microscopy) PMID:28410370
- csr101: csr101delta (deletion, microscopy) PMID:28410370
- ctf1: ctf1delta (deletion, microscopy) PMID:28410370
- cwf11: cwf11delta (deletion, microscopy) PMID:28410370
- dak1: dak1delta (deletion, microscopy) PMID:28410370
- ddb1: ddb1delta (deletion, microscopy) PMID:28410370
- dep1: dep1delta (deletion, microscopy) PMID:28410370
- dfg502: dfg502delta (deletion, microscopy) PMID:28410370
- dlc2: dlc2delta (deletion, microscopy) PMID:28410370
- dot2: dot2delta (deletion, microscopy) PMID:28410370
- dsk2: dsk2delta (deletion, microscopy) PMID:28410370
- eaf7: eaf7delta (deletion, microscopy) PMID:28410370
- ebp1: ebp1delta (deletion, microscopy) PMID:28410370
- ect1: ect1delta (deletion, microscopy) PMID:28410370
- egt1: egt1delta (deletion, microscopy) PMID:28410370
- elc1: elc1delta (deletion, microscopy) PMID:28410370
- elp5 (elongator complex subunit Elp5): elp5delta (deletion, microscopy) PMID:28410370
- eri1: eri1delta (deletion, microscopy) PMID:28410370
- erv2 (sulfhydryl oxidase): erv2delta (deletion, microscopy) PMID:28410370
- eta2: eta2delta (deletion, microscopy) PMID:28410370
- etf2: etf2delta (deletion, microscopy) PMID:28410370
- fep1: fep1delta (deletion, microscopy) PMID:28410370
- fft2: fft2delta (deletion, microscopy) PMID:28410370
- fml1: fml1delta (deletion, microscopy) PMID:28410370
- fnp1: fnp1delta (deletion, microscopy) PMID:28410370
- fsc1 (fasciclin domain protein Fsc1): fsc1delta (deletion, microscopy) PMID:28410370
- gcn5 (SAGA complex histone acetyltransferase catalytic subunit Gcn5): gcn5delta (deletion, microscopy) PMID:28410370
- gef2: gef2delta (deletion, microscopy) PMID:28410370
- get4: get4delta (deletion, microscopy) PMID:28410370
- ght6: ght6delta (deletion, microscopy) PMID:28410370
- gid7: gid7delta (deletion, microscopy) PMID:28410370
- ham1 (nucleoside triphosphatase Ham1): ham1delta (deletion, microscopy) PMID:28410370
- hif2: hif2delta (deletion, microscopy) PMID:28410370
- hip4: hip4delta (deletion, microscopy) PMID:28410370
- hob3 (BAR adaptor protein Hob3): hob3delta (deletion, microscopy) PMID:28410370
- hri1: hri1delta (deletion, microscopy) PMID:28410370
- idp1: idp1delta (deletion, microscopy) PMID:28410370
- ies2 (Ino80 complex subunit Ies2): ies2delta (deletion, microscopy) PMID:28410370
- ima1 (inner nuclear membrane protein Ima1): ima1delta (deletion, microscopy) PMID:28410370
- ist1: ist1delta (deletion, microscopy) PMID:28410370
- iwr1: iwr1delta (deletion, microscopy) PMID:28410370
- kap111: kap111delta (deletion, microscopy) PMID:28410370
- lag1: lag1delta (deletion, microscopy) PMID:28410370
- lnp1: lnp1delta (deletion, microscopy) PMID:28410370
- mad2 (mitotic spindle checkpoint protein Mad2): mad2delta (deletion, microscopy) PMID:28410370
- maf1: maf1delta (deletion, microscopy) PMID:28410370
- mam1: mam1delta (deletion, microscopy) PMID:28410370
- mbx2: mbx2delta (deletion, microscopy) PMID:28410370
- mde1: mde1delta (deletion, microscopy) PMID:28410370
- mdl1: mdl1delta (deletion, microscopy) PMID:28410370
- mdv1: mdv1delta (deletion, microscopy) PMID:28410370
- meu14: meu14delta (deletion, microscopy) PMID:28410370
- mid1: mid1delta (deletion, microscopy) PMID:28410370
- moe1: moe1delta (deletion, microscopy) PMID:28410370
- mpp6: mpp6delta (deletion, microscopy) PMID:28410370
- msh3: msh3delta (deletion, microscopy) PMID:28410370
- mti3: mti3delta (deletion, microscopy) PMID:28410370
- mug111: mug111delta (deletion, microscopy) PMID:28410370
- mus81: mus81delta (deletion, microscopy) PMID:28410370
- myp2 (Myo3-like myosin II heavy chain myp2): myp2delta (deletion, microscopy) PMID:28410370
- naa35 (NatC N-acetyltransferase complex subunit Mak10): naa35delta (deletion, microscopy) PMID:28410370
- not3: not3delta (deletion, microscopy) PMID:28410370
- ntp1: ntp1delta (deletion, microscopy) PMID:28410370
- nup184: nup184delta (deletion, microscopy) PMID:28410370
- nup40: nup40delta (deletion, microscopy) PMID:28410370
- nur1: nur1delta (deletion, microscopy) PMID:28410370
- obr1: obr1delta (deletion, microscopy) PMID:28410370
- ofd1: ofd1delta (deletion, microscopy) PMID:28410370
- osm1: osm1delta (deletion, microscopy) PMID:28410370
- osr2 (potassium channel subunit): osr2delta (deletion, microscopy) PMID:28410370
- otu1: otu1delta (deletion, microscopy) PMID:28410370
- oxr1: oxr1delta (deletion, microscopy) PMID:28410370
- pcs2: pcs2delta (deletion, microscopy) PMID:28410370
- pcy1: pcy1delta (deletion, microscopy) PMID:28410370
- pdi2: pdi2delta (deletion, microscopy) PMID:28410370
- pfl8: pfl8delta (deletion, microscopy) PMID:28410370
- pfl9: pfl9delta (deletion, microscopy) PMID:28410370
- pho2: pho2delta (deletion, microscopy) PMID:28410370
- pil2: pil2delta (deletion, microscopy) PMID:28410370
- pli1: pli1delta (deletion, microscopy) PMID:28410370
- pmk1: pmk1delta (deletion, microscopy) PMID:34198697
- pnk1: pnk1delta (deletion, microscopy) PMID:28410370
- ppk11: ppk11delta (deletion, microscopy) PMID:28410370
- ppk30: ppk30delta (deletion, microscopy) PMID:28410370
- ppk6: ppk6delta (deletion, microscopy) PMID:28410370
- ppx1: ppx1delta (deletion, microscopy) PMID:28410370
- pqr1: pqr1delta (deletion, microscopy) PMID:28410370
- psy2: psy2delta (deletion, microscopy) PMID:28410370
- rec10: rec10delta (deletion, microscopy) PMID:28410370
- rga5: rga5delta (deletion, microscopy) PMID:28410370
- rho2: rho2delta (deletion, microscopy) PMID:28410370
- rhp7 (DNA repair protein): rhp7delta (deletion, microscopy) PMID:28410370
- rmt3: rmt3delta (deletion, microscopy) PMID:28410370
- rpl44: rpl44delta (deletion, microscopy) PMID:28410370
- rps1201: rps1201delta (deletion, microscopy) PMID:28410370
- rud3: rud3delta (deletion, microscopy) PMID:28410370
- sck1: sck1delta (deletion, microscopy) PMID:28410370
- sea2: sea2delta (deletion, microscopy) PMID:28410370
- set3: set3delta (deletion, microscopy) PMID:28410370
- sfp47 (SH3 domain-containing protein): sfp47delta (deletion, microscopy) PMID:28410370
- sib1: sib1delta (deletion, microscopy) PMID:28410370
- slm1: slm1delta (deletion, microscopy) PMID:28410370
- snf30: snf30delta (deletion, microscopy) PMID:28410370
- spg4: spg4delta (deletion, microscopy) PMID:28410370
- spn3: spn3delta (deletion, microscopy) PMID:28410370
- spo7: spo7delta (deletion, microscopy) PMID:28410370
- SPOM_SPAC11D3.15: oxp1delta (deletion, microscopy) PMID:28410370
- SPOM_SPAC1805.14: SPAC1805.14delta (deletion, microscopy) PMID:28410370
- SPOM_SPAC24H6.08: SPAC24H6.08delta (deletion, microscopy) PMID:28410370
- SPOM_SPAC27E2.03C: ola1delta (deletion, microscopy) PMID:28410370
- SPOM_SPAC27F1.05C: SPAC27F1.05cdelta (deletion, microscopy) PMID:28410370
- SPOM_SPAC29A4.02C: SPAC29A4.02cdelta (deletion, microscopy) PMID:28410370
- SPOM_SPAC2E12.03C (vacuolar basic amino acid transmembrane transporter): SPAC2E12.03cdelta (deletion, microscopy) PMID:28410370
- SPOM_SPAC30D11.02C: SPAC30D11.02cdelta (deletion, microscopy) PMID:28410370
- SPOM_SPAC3A12.06C: SPAC3A12.06cdelta (deletion, microscopy) PMID:28410370
- SPOM_SPAC4G8.04: SPAC4G8.04delta (deletion, microscopy) PMID:28410370
- SPOM_SPAC57A7.05: SPAC57A7.05delta (deletion, microscopy) PMID:28410370
- SPOM_SPAC694.02: SPAC694.02delta (deletion, microscopy) PMID:28410370
- SPOM_SPAC977.15 (dienelactone hydrolase family, implicated in cellular detoxification): SPAC977.15delta (deletion, microscopy) PMID:28410370
- SPOM_SPACUNK4.17: SPACUNK4.17delta (deletion, microscopy) PMID:28410370
- SPOM_SPBC215.01: gyp4delta (deletion, microscopy) PMID:28410370
- SPOM_SPBPB10D8.02C: SPBPB10D8.02cdelta (deletion, microscopy) PMID:28410370
- SPOM_SPBPB10D8.05C: ssu2delta (deletion, microscopy) PMID:28410370
- SPOM_SPCC1620.12C: SPCC1620.12cdelta (deletion, microscopy) PMID:28410370
- SPOM_SPCC1840.07C: SPCC1840.07cdelta (deletion, microscopy) PMID:28410370
- SPOM_SPCC569.07: SPCC569.07delta (deletion, microscopy) PMID:28410370
- SPOM_SPCC70.10: SPCC70.10delta (deletion, microscopy) PMID:28410370
- SPOM_SPCC736.13: SPCC736.13delta (deletion, microscopy) PMID:28410370
- SPOM_SPCPB1C11.02: SPCPB1C11.02delta (deletion, microscopy) PMID:28410370
- ste24: ste24delta (deletion, microscopy) PMID:28410370
- swc3: swc3delta (deletion, microscopy) PMID:28410370
- swd22: swd22delta (deletion, microscopy) PMID:28410370
- tae1: tae1delta (deletion, microscopy) PMID:28410370
- tco89: tco89delta (deletion, microscopy) PMID:28410370
- tgp1: tgp1delta (deletion, microscopy) PMID:28410370
- thi4: thi4delta (deletion, microscopy) PMID:28410370
- tht2: tht2delta (deletion, microscopy) PMID:28410370
- trm13: trm13delta (deletion, microscopy) PMID:28410370
- trs8502: trs8502delta (deletion, microscopy) PMID:28410370
- ubp16: ubp16delta (deletion, microscopy) PMID:28410370
- ubp2: ubp2delta (deletion, microscopy) PMID:28410370
- ubx2: ubx2delta (deletion, microscopy) PMID:28410370
- ure2: ure2delta (deletion, microscopy) PMID:28410370
- ure4 (urease accessory protein UreD): ure4delta (deletion, microscopy) PMID:28410370
- urg2: urg2delta (deletion, microscopy) PMID:28410370
- urg3: urg3delta (deletion, microscopy) PMID:28410370
- vms1 (protein Vms1): vms1delta (deletion, microscopy) PMID:28410370
- whi5: whi5delta (deletion, microscopy) PMID:28410370

Further genes annotated to more specific terms (162):
rga1, cdc42, apm1, lsd2, pka1, sep1, adn3, cdc7, mkh1, cdc8, spa2, lsd1, cyk3, cbf12, cnb1, eng1, mob1, ppa2, ark1, yam8, red1, phb1, crm1, spg1, its8,
ckb1, mac1, sgf73, mnn9, pkd2, act1, naa25, mtf1, mrp1, gef3, erg4, plb1, rga7, stm1, ase1, mug113, sec3, scw1, gtb1, shk1, sec8, csc1, cmr2, spn4, par1,
cut8, pck2, cdt1, rng2, imp2, rho4, pzh1, adg1, ace2, orb6, pos1, nuc2, plo1, kin1, pic1, cdc16, spn2, fhl1, lkh1, pps1, mid2, gfh1, cdc15, aps1, rgf2,
rho1, spt5, rng8, vps36, gon7, sec9, atf1, cdr2, pmp1, hos2, spt20, nup211, rga8, ada2, grn1, rhp1602, bgs1, nrm1, ucp3, sec10, cdc4, spt7, SPOM_SPBC3H7.05C, rgf3, med6,
sst6, vps32, noc3, mcs6, sst4, elp3, bir1, med8, myo2, rst2, med18, ppb1, fkh2, myo1, spn5, adn2, anp1, spt8, pck1, chs2, ssp1, smc5, prf1, myo51, skb15,
spo20, sbg1, pog1, lys3, klp3, sec6, med31, pmh1, sak1, rng9, rpo41, ulp1, cwh43, vps25, int6, med15, byr4, ain1, rpb7, cwf14, sid1, osh3, mbx1, med20, erg2,
alp4, pex5, pxl1, spn1, cpc2, nda3, gyp10, pab1, exg1, red5, rng3, pek1

Phenotype: multiseptate cell
A physical cellular phenotype characterized by the presence of more than one septum in a cell.
Identifier: FYPO:0004295
Parent terms: is a abnormal subcellular component; is a septated cell; is a abnormal cellular physical quality phenotype during vegetative growth
Child terms with annotated genes: multiseptate vegetative cell (155); multiseptate cell in stationary phase (1); multinucleate multiseptate cell (63); multiseptate cell with shmoo (13); multiseptate cell during cellular response to pheromone (1)
